Organism: Homo sapiens
Source: DIANA-TarBase v9

Targets supported by PAR-CLIP (947):
CTSC ADGRE5 YOD1 NUCLEOLIN EIF4A3 ELOC PLOD3 PEG10 TRABD SEC24C CHMP2B TLCD3A ZKSCAN1 CDC6 LRRC59 NRBP1 PIM2 ANP32B PAF1 PSMF1 HARS1 MAFB PARP1 PLD3 TTPAL
MORF4L1 THRAP3 UBE2D3 NHSL3 MYADM GRB2 BAHCC1 CCNF LTBR TFE3 RRM1 SMOX TM7SF2 TIMM17A MRPL38 LRP1 CDC42BPA SSR2 TNS3 TMEM127 NOTCH2 ZNF431 TLE2 CDC20 TMEM132A
SLC27A4 TTC7B AP1M2 ZBTB4 OTUB1 BCL2L11 ARL2 NDST1 SRSF2 RNF130 GRN GLG1 HAPSTR1 ADAR ZFP36L1 PWWP3A GEMIN4 LASP1 TRAM2 CEP43 RIOK1 OTUD7B WASF2 DEDD SLC25A23
LOC112694756 CCNT2 DYRK1A REEP4 CDC5L ASPM HMG20B GPATCH2 SLC43A2 BSPRY HNRNPK COPB2 ADGRL1 TRAP1 ATP5F1B LSR ANTXR2 CRTC3 H2AC16 CD99L2 KDM5B PSMC4 SPAG5 SGSH DCAF13
TMEM184B RPS23 SSR1 FAM204A TAF15 PTTG1 MSN DIAPH1 MARVELD1 ALDH1A3 NSD2 RESF1 G6PD PITRM1 CRIM1 SF3B3 DKK1 NDUFB4 SNRPF NUP160 TMEM168 CLTC LNPEP GSTO2 PRMT6
PDZD8 POLR2B MARK3 ATP5MG PUM1 PRICKLE1 CRTC2 TUSC2 FADS1 USP10 SNU13 SELENOT CDC50B MMP24 MAPK7 NFYA POLR3D ADAM15 FLNB IGSF8 PTPRF MBOAT7 KPNA2 BET1L AHSA1
LDLR CXADR HNRNPC DLG5 H3-3B CUEDC1 PRKAA1 SLC7A5 ADCY6 DHCR24 INSR AMFR VTI1B ZNF346 CD151 TARDBP LARP1 TANC1 PSMB4 FAM53C RAC2 BAG3 MAF RRP9 UBR4
DYNC1H1 MED1 LBHD1 HNRNPH3 TAOK2 ZMAT3 CALCOCO2 PEX19 COPA CTBP1 ALDH18A1 CSNK2A3 TBL1Y KMT2D ELOVL1 LRP2 SLC20A1 ELOVL6 CALML4 PMPCB SPATA2 EIF3A PABPC1 EXOSC7 STAT5B
SON PGAM5 WDR76 SESN3 TULP4 LY6K BRD2 P3H3 BCL9L PAK2 RBM6 DISP2 ASXL2 ZNF292 ILKAP BIRC6 OSBPL9 LPL EPB41L2 E2F3 PTPRJ TYMS PRKCSH SNRNP70 PCSK7
TGOLN2 BRWD1 BRD3 ERGIC3 TNFRSF1A TXNRD1 FBXO28 MUC5B RASSF1 SLC37A3 POM121C PCYOX1 KLHDC3 MTCL2 MEX3C SRPRA BCL2L12 SCYL1 EEIG1 RAB24 REXO1 IFFO2 CAPZA1 TMEM87A DDX17
KCNN4 JMJD6 CCNG1 SLC2A1 SPIN1 MACIR TUBA1B NCLN CLDN12 TECR COQ9 PABPC4 ZNF121 CPOX RPL35A SELENBP1 TMEM245 DTNA PHC2 CIRBP MMP14 B4GALT3 HDGF NIPSNAP1 DST
CAMK2N1 MSH6 GAK BHLHE40 GET3 FOSL2 CASP4 TRIM56 SEMA4A MAP3K10 RBM33 CC2D1A RBM27 AAK1 CNN2 TRAPPC3 NUP98 CIZ1 RAD23B HNRNPF NCOR2 RTN4RL2 KMT2C EIF2S1 VARS1
CTNNB1 ATP6V0B P4HB USP34 DHX38 CTDSPL2 PIM1 RAB35 CDKN2AIP AXL C6orf120 GLE1 CTNNA1 FCHO2 SLCO4A1 RIF1 STAU1 HNRNPUL1 RALY PRR12 ILF3 CALM3 PTPRK KDM5C AMOTL1
HCFC1 VCL SUCO NECTIN2 KDM6B PLOD2 SPCS2 ZW10 BCAP31 RNF185 CALM1 SAE1 MAPK1 ZDHHC20 KLHL28 ADGRL2 HYOU1 CAD BMI1 EIF4E2 MYBL2 ALAD MYOF PNPO TMEM39B
CNOT1 CNIH1 CDKN1B RREB1 F11R NONO UBE2O FBL SECTM1 RAB13 TXNIP YIF1A BRD4 NEU3 SPEN SKI ATXN7L3 ITPR3 ADNP2 POGK ORMDL2 TNPO2 XBP1 YWHAG COL6A1
RAB1B TRMT10C TMCO6 CRTAP NUP210 RALGDS MED13L TAOK1 STAG1 RHOU FTL TM9SF3 CNTNAP1 DYNLL2 TRAF4 DIDO1 LPP ATN1 MRPS7 BCAR1 NFAT5 ACO2 CLN6 AKAP13 CAVIN1
SLC38A7 GCN1 DBN1 SPATC1L CHEK1 IQSEC2 TEAD3 SEMA3F LETM1 EFHD2 FNBP1L CNOT3 ONECUT2 NOP10 ENAH ERF KBTBD4 TMED1 PKD1 ITCH RNF220 SLC35F6 TTC17 STRN4 CTTN
UBAP2 UBXN1 IPO7 FHIP1A ANTXR1 PCNX3 PSMD2 AHCY SIPA1L3 PCDH7 CDYL ADD2 RBM3 ATIC SPTAN1 SLC38A10 UBE2E1 PYGL E2F4 PRRC2A UBA1 DHX34 MAP4 FH TUBB4B
MPV17L2 TOR1AIP2 IK MGAT5B SEL1L3 PTGES3 AP2A1 BACH1 PPP2R1A ENSG00000260836 FTSJ3 EIF4G1 CDK6 IGF2R ARID5A TAF1 RNPS1 ARID1B CASC3 CDK12 PLSCR3 SETD1B ZNF385A RANBP6 CSNK1E
DAG1 SMPD4 ALG2 UBXN2B PTK2 ZNF654 TMEM59 NELFCD CYTH2 NDUFS8 SPTBN2 PLEKHA6 TCF3 CLNS1A IMMP1L SNX5 RAP2A CCNB2 RPA1 BAZ2A LAMA1 KPNA4 SYNCRIP CCNL2 PEF1
NUCKS1 PTK7 MARS1 HECTD1 GPN2 DHX16 PCBP1 ZMYND11 RAB5C ARPC5L RPL32 MAPKAPK2 GGA3 AHNAK RPL23A TOR3A ATF4 FKBP8 MYH9 XKR8 SLC39A1 SLC35B4 SLC3A2 ZC3H7B FLNA
ZBTB45 ATF5 CD63 DGKD GYS1 UBE3A TMED9 SMCR8 SERINC1 CLUH C9orf78 THAP12 MACF1 HDLBP GTSE1 COPG1 NCAPG PABPN1 TIMP1 EPC1 POGLUT3 POLR2F PTCD1 EPHB4 PIGS
PPP1CB PAFAH1B3 ACTB GRIP1 LYST MYO1C CXXC1 SMG7 PPIB RBM15B CLDN4 GIGYF1 TRMT112 TNFRSF10A NSUN5 RPL4 CAP1 FOXA1 MAZ LRRC8B RHOG RPL19 PSMD1 THOP1 PDLIM2
PRPF8 NAV1 EIF4B MRPL44 ACP1 TEX261 KLHL20 FUS CEP350 NFKBIA ACTN4 TIMP2 ANO8 GNL2 HUWE1 TTC38 TRIM41 SEC16A EZR SBF1 FANCD2 LDHA DSG2 TGFBI ZSCAN30
DCBLD2 ARF1 FERRY3 SFPQ C4orf46 KLHDC10 RPL10 TRIM26 ITPK1 RPL37A HDHD2 SERTAD2 SNRNP200 CDON CDCP1 CHMP1A RUNX2 CELSR3 ATP1A3 NUDT3 BAG6 SP1 EIF3K RBM10 PRRC2C
ZMIZ2 KRIT1 PATL1 PRKDC RHOF ANAPC5 USP19 FOXN2 VCPIP1 NLGN1 CNNM4 BIRC5 SLC11A2 RIC8B CKAP5 RPL18 CLDN7 AMOT MCM5 SH3BGRL3 MARCHF5 FASN TSLIG3A BRI3 UBE2R2
LSM14B ZBTB7B KIRREL1 TRIM28 JPT2 PDE4D SH2D4A CCT2 CALM2 MIDEAS SIN3A MEF2D ELOA MLXIP ISCU KMT2B PLAGL1 TRPC4AP TMPRSS2 SRRT MORC3 SSR4 LMO7 TALDO1 GID8
AP2M1 SLC26A2 SLC25A44 RRAGD STK35 PFKM MAP1B PTDSS2 PLEKHB2 USP22 E2F1 UBN2 ZNF710 COX6C COPZ1 SLC38A2 COMMD6 KRT81 APEX1 HNRNPA2B1 HIPK2 AP2B1 ESYT1 EFNA3 SLC35B1
PPP6R3 TNFRSF10B SETD3 ATG9A PLEC ABL1 ZMAT2 KCNT2 SERPINH1 UBL7 LRPPRC FAT1 HSP90AB1 SMG9 PNPLA6 MIEF2 ENSG00000251357 ATXN7L3B IRS1 POMGNT2 NDRG1 SLC4A2 POLR2E ATP6V0E2 OSMR
PITPNM3 MYC ATP11A SRSF5 HNRNPDL SDC1 NDC1 PSMB6 SAP30BP PSMD7 GPI NSD1 UBL4A AGO2 HMGXB3 SLC16A1 CHD4 IER2 PLCB3 KIF3B TUFM KNL1 PSMD3 SND1 NRP1
SPPL3 PLK1 LUC7L2 SIK3 SETD1A ZER1 ZFYVE26 MRPS33 MPZL1 L1CAM GALNT3 ABCC4 HOXB13 DDR1 MRC2 AGRN WDR1 TIMELESS DROSHA ANAPC7 SNX33 GBA1 LRRC8D PTDSS1 PCGF3
CLSTN1 UVRAG ARCN1 SHISA5 UBR7 PPT2 MAGED1 DPP9 ATP1B1 ARFIP2 SMG1 ZNF460 IPO9 CANX ZNF507 TMEM50B TRRAP XRCC6 MAPK8IP3 TMPO FUCA1 TTI1 SUB1 ITPRID2 RBFOX2
FAM120A SHROOM3 HSBP1 ATP2A2 APP CTNND1 UNC50 ENSG00000204422 RC3H2 GOLGB1 TMEM205 PKM POFUT4 BTBD7 KANSL1 YIPF1 B4GAT1 TAGLN2 CAMTA2 USF3 SLC6A6 ENO1 NUP93 QKI MATR3
RNF10 MRPL10 TUT1 ATP6AP1 ZNF217 SLC4A7 TFPI2 TRAF3 PPP2R2A PRMT5 TMBIM1 SCAMP2 ASH1L GOLGA4 UGDH NOM1 CCAR2 AKT1 PSAP CHPT1 DENND4B SCD RSRP1 TMEM218 CSTB
NDUFS2 THRA SRCAP CLDND1 TLN1 FKBP4 SLC5A6 DTX2 SERP1 XPO1 EDF1 SEPTIN7 DHX8 HMGB2 LOC128125822 H2BC14 FIP1L1 LMTK2 UBAP2L PISD PPP2R5D WWC1 SF3B2 MCL1 SDC4
PTGFRN ACTN1 MLLT6 DNMT1 RACK1 ITGA3 NCOA5 ACLY WARS1 TSPAN14 MRPL24 TMEM14A HPSE HNRNPA0 NIBAN2 MYO18A NCAPD2 CIC RTF2 CHD8 LAMTOR1 FAM117A HNRNPR BPNT1 APLP2
CAPN15 DVL3 GOLGA3 HIF1A ARPC5 DCAF4 ORC1 CLMN ZDHHC9 SOCS3 RAB11FIP1 BLTP1 IPO13 PJA1 KCMF1 ZBTB47 ALKBH5 TRA2B HERC1 KDM6A ORC4 DDX24 JADE2 ZNF609 TFG
AKIRIN1 ZNFX1 MTMR12 C19orf47 PRPF38B EXT2 NUP188 SHC1 SEZ6L2 DDX42 PHB1 PFKL PQBP1 STC2 NPRL2 ARMC1 UBE2K SYVN1 FAM219B FNBP1 F2RL1 ALG8

microRNA: hsa-miR-103b
